# ADCK4 IDG kinase ARCHS4 coexpression

Organism: Homo sapiens
Source: Enrichr library ARCHS4 IDG Coexp
Set type: genes whose expression correlates most with the named gene across public RNA-seq samples
Resource: http://amp.pharm.mssm.edu/archs4

Genes (299):
ABCA13, ABCA7, ABTB1, AC007325.4, AC009963.3, AC012314.1, AC012314.2, AC012314.3, AC012314.4, AC012314.5, AC012314.6, AC093616.4, AC245100.1, ACSS1, ACTRT3, AGAP6, AGBL2, AIP, AKAP8L, AL672296.1, ALDH16A1, ALDH3A1, ALDH3B1, ALG1L10P, ALPK1,
AMT, AMY1B, AMY1C, ANKK1, ANKMY1, AOX3P, AP5Z1, AQP5, ARF5, ATRAID, BCKDK, BPIFB1, C11orf16, C11orf97, C16orf54, C1orf87, C20orf96, C21orf58, CACNG6, CAPN11, CAPS, CAPSL, CARS2, CATIP, CCDC17,
CCDC187, CCDC190, CCDC33, CCDC40, CCDC78, CD164L2, CDHR3, CFAP100, CFAP126, CFAP141, CFAP157, CFAP410, CFAP43, CFAP45, CFAP46, CFAP52, CFAP57, CFAP65, CFAP70, CFAP73, CFAP90, CHST9, CIB1, CIBAR2, CIMAP1B,
CIMIP1, CIMIP2B, CLASRP, CLXN, CNGA4, COMTD1, CR392000.1, CRACDL, CROCC, CROCC2, CTAG1A, CTAG1B, CXCL17, CYBC1, CYP2F1, CYP4B1, DCDC2B, DGKZ, DLEC1, DNAAF1, DNAAF3, DNAAF8, DNAH1, DNAH10, DNAH12,
DNAH2, DNAH3, DNAH5, DNAH9, DNAI1, DNAI2, DNAJB13, DNALI1, DPF2, DRC1, DRC3, DRC7, DRC9, DZIP1L, ECRG4, EGLN2, EME2, ENDOV, ENOSF1, ERICH3, ETFA, FAM216B, FAM81B, FBF1, FBXL15,
FBXW5, FBXW9, FHAD1, FLOT2, FOXJ1, GAB3, GALNS, GAS2L2, GHDC, GIGYF1, H2AB3, HDAC10, ICAM3, IFT140, IFT27, IGHMBP2, IGLL1, INTS1, KATNIP, KLHDC2, KRT18P41, LBX2, LDLRAD1, LKAAEAR1, LRCH4,
LRRC10B, LRRC23, LRRC45, LRRC46, LRRC56, LRRC71, LRWD1, LTB4R2, MAP3K19, MAP3K5, MAPK15, MBOAT2, MBOAT7, MED25, MORN5, MPST, MS4A8, MTND1P8, MVB12A, N4BP2L1, NCAPH2, NDC1, NDOR1, NHLRC4, NLRP12,
NME3, NUBP2, NWD1, ODAD1, ODAD3, ODAD4, P2RX1, P4HTM, PARL, PHKA2, PHLDB3, PIGQ, PITPNM1, PKN1, PLA2G6, PLEKHG7, PLEKHS1, POGLUT1, POLD4, PPOX, PPP1R16A, PPP4C, PRDX5, PROSER3, PRR29,
PTOV1, PWWP2B, RAB36, RAB4B, RABL2B, RARA, RECQL5, RHOT2, ROPN1L, RP11-206L10.2, RP11-369K16.1, RP11-460G11.2, RP11-467J12.4, RP11-798K23.5, RP3-449O17.1, RPS6KB2, RSPH1, RSPH4A, RTN3P1, SAXO2, SAXO4, SAXO5, SCAND1, SCGB1A1, SF3A2,
SHKBP1, SIPA1, SIRT5, SIRT6, SLC12A9, SLC22A4, SLC25A29, SLC37A1, SLC38A10, SLC44A4, SLC47A2, SMIM10L1, SMIM22, SNRPEP10, SNTN, SPAG17, SPAG6, SPATA18, SPEF1, SPSB3, SSX2IP, ST3GAL6, STAG3L3, STOML3, STXBP2,
SYTL1, TEDC2, TEKT1, TEKT4, THBS3, THOC6, TMC4, TMEM183A, TMEM190, TMEM205, TMEM231, TMEM259, TMEM71, TOGARAM2, TPPP3, TRABD, TRDV2, TSPAN1, TSPAN19, TSPAN32, TTLL9, TUBA4B, TYK2, UBE2D4, UBE2J2,
UBXN10, ULK3, UPRT, USP21, USP6, VPS16, VWA3B, WASH2P, WDR18, WDR37, WDR38, WDR54, WDR90, WFDC2, WFDC6, XRCC3, ZC3H4, ZC3HAV1, ZDHHC1, ZFTRAF1, ZMYND10, ZNF276, ZNF563, ZNRF2P1
